Organism: Macaca mulatta
Source: Gene Ontology annotations
Aspect: biological process
Evidence codes: IBA biological aspect of ancestor; IEA electronic annotation

Genes annotated directly (4):
- COMMD3 (COMM domain containing 3): involved in, IEA
- IL1A (interleukin 1 alpha): involved in, IBA
- IL1B (interleukin 1 beta): involved in, IBA
- SHH (sonic hedgehog signaling molecule): involved in, IEA

GO term: positive regulation of immature T cell proliferation in thymus
Any process that activates or increases the frequency, rate or extent of immature T cell proliferation in the thymus.
Identifier: GO:0033092
Synonyms: positive regulation of thymic T cell proliferation; positive regulation of thymocyte cell proliferation; positive regulation of thymocyte proliferation
Parent terms: is a regulation of immature T cell proliferation in thymus; is a positive regulation of immature T cell proliferation
Regulates: positively regulates immature T cell proliferation in thymus
